Gene set: HNSCC
Species: Homo sapiens
Database: Enrichr library ARCHS4 Cell-lines
Set type: genes most highly and specifically expressed in a cell line or tissue across uniformly processed public RNA-seq samples
Resource: http://amp.pharm.mssm.edu/archs4

Genes (2395):
LRATD1 FTH1P22 FCRL3 HSPB1P1 SPP1 PXDNL ZNF812P SPIC ARHGAP27 RPEP6 PTPN13 NFKBIA KCNN3 COL14A1 ENTPD1 ASPN ABHD17C DTHD1 TP53I11 STATH CX3CR1 CIDEB EGR2 CD247 CAPNS1P1
STON1 PTENP1 ABTB1 FRMD6 CXCL10 GRIP2 BICD2 TENT5B ST14 GLTPP1 PDCD1LG2 EVI2B NIBAN1 CXCR3 TRBC1 GPSM3 IL2RB RAI2 INAVA HS3ST6 PILRA NLRP10 TRBV20-1 DDX60 WFDC2
PLEKHG7 AFAP1L2 RHCG CPXM2 KCNA2 CD274 IGSF6 HCG4P11 MYL9 COL15A1 VCAM1 EHD2 TOX SIGLEC7 SPOCK2 FAM162B COL16A1 FYB1 ZNF662 GBP6 COL4A2 DUOXA1 ETV7 TAMALIN KRT31
S100B CD1E IL1RN DOCK2 BTN3A3 EPAS1 CDH26 IL3RA DEFB103B KRT17P1 DCANP1 CD4 SDC1 FBLN1 IL18R1 EN1 S1PR1 HLA-DRB2 CCL22 IGKV1OR2-1 SPRR2G VSTM4 DPYD SLC5A1 CD1A
TNF KRT82 CRYAB SULF1 THBD KRT15 ST8SIA2 MS4A1 RELB GPC1 TRGV8 MSC RIPK3 ECM1 CIDEA GGTA1P LRP1 LY96 STING1 CNOT6LP1 RASSF10 CSTB ZDHHC1 ADCY4 PPP1R14C
TMEM238L DIRC1 GSTM1 GCNT4 STAT6 LCN2 STAT2 NCF1C MOB3C CACNA1C GPRIN3 ARHGEF19 SDC4 SSC5D LRIG3 GPR34 CCL20 GNA15 TDO2 TLR1 UTY IGLL1 GIMAP6 PKP1 RUNX3
ISM1 SECTM1 PTGES TMEM86A MN1 TMEM47 SYK GPR55 CLEC4D ITGB7 FBLIM1 STEAP4 IGFBP5 MAL2 CD28 TACSTD2 HSD11B1 TMEM200A CBX7 MMP1 RNF112 GALNT15 FCRL6 PRR5L KRTAP5-8
PPBP SUSD4 MAPK13 RPTN ALOX15B KPRP KDR UBD HSPB6 FOSB HCK WDFY4 KRTDAP CROCCP1 LUM RASSF4 RNF19B TNS4 MYO1G RFX8 CD36 PAX9 APOL6 NFASC IGHG2
RCAN2 CHKB SERPINI2 CLXN UBTFL5 C1QB GOLGA6L2 HMCN1 LAD1 NDN HSPB2 LAMA3 DHRS9 EMILIN2 OLFML1 XCL1 CILP RASGRP1 AUTS2 ATP1B3 PADI1 TTC9 NCCRP1 OLFML2A CSF1
FCER2 LILRA3 LGALS7 LAYN SLC39A2 COX7A1 KRT74 TMPRSS11E NLRP3 MS4A6A DMRT2 IRF7 GPR174 ATP10A DDX3Y HNRNPA1P70 ATP8B1 FUT2 CNGA3 LGMN LCE1E FCGRT SCN4B TSPAN11 MYF6
MOXD1 NECTIN4 KRT33B MMP3 IGFL1 TMEM119 TRBC2 PRSS12 TCN2 EFS PAK6 EVPL GIMAP1 VNN1 IGLC1 RASAL1 PRRX1 HLA-DOB C1DP1 AQP1 POLR2MP1 CDC42EP5 ALDH1A3 CLCA4 ARL4C
SYTL1 ZBED2 KRT6A DCN PLPP3 P2RY1 GJB3 PTPRE TRBV14 FGF7 PTGS1 WAS ADAMTSL1 CCL8 SPRR1B MEDAG LST1 DCLK3 IL22RA1 COL6A6 HAPLN3 DLL1 MAL KRT84 IGHV3-43
KCNA5 HLA-DMB MT1M CSF3R ARSA TNFRSF13B CXCR1 KREMEN1 GZMM OAS3 STAB1 ASPRV1 HAPLN1 A4GALT SACK1C CTAGE8 TMEM79 TNFRSF1A CAV1 LCE2C ENPP2 CFB MS4A4A IRX1 TGM7
IL2 CHST1 SPRR2B ITGB6 CAPNS2 STX19 MFSD6 CLEC14A HLA-DPB1 TNFAIP8 SUCNR1 CD8A DTX1 SGCD RNF152 SPATA20P1 CD163 CCL3 SIRPD PLPPR4 KRTAP4-1 CERS3 CDH3 P3H2 MYO1F
EDNRB KRT42P FUT7 LOXL1 PTPN22 MAP3K8 TMEM26 LCE3E CST6 GPR33 ARHGAP23 YPEL3 COPZ2 CCDC190 CLEC12B ERAP2 PLEKHG1 EPB41L3 FCGR1A HLA-F KLRC4-KLRK1 TLR5 CXCR2 OPTN KRT1
EFEMP1 TRDC CLEC2B ANTXRLP1 ST13P20 IGHV4-34 APCDD1L KRT78 MFSD2A HCG4 ABLIM2 TBC1D2 GABRP ITGA6 PTPRZ1 TRIM22 CD300LF SVIL PLA2R1 ANTXR1 RYR1 HMGN2P3 FCER1A IL20RA ELF3
FTH1P7 SLC26A9 ADPRH IGLL3P MYO1D PTGS2 CLLU1-AS1 ADAM28 PRICKLE2 SYPL1 MMP9 CLEC9A FGFBP2 ZFY FAM13C NHLH2 SLC28A3 ATP5MC1P6 IRF9 PRELP BPIFC MOB3A AOAH TNFAIP2 GPR31
TCEA3 THSD7B PLA1A KRT13 METTL24 CD96 CLCA2 MPZL2 TRBV6-5 PNMA8B ASCL4 CYS1 FOXF2 FABP5P7 OR1J4 B3GNT9 ANXA8L1 CYGB STARD5 GPS2P1 PML TRPV4 PRDM8 TRAV30 ATP13A4
XIRP1 CCL14 LIMK2 BDKRB2 HCG4B SERPINB11 NTF4 IGKV1OR2-108 IGHV4-39 RNASE1 DYSF KLF13 MS4A14 GFRA2 SYNPO2 POU2F2 TWIST1 AQP5 ADGRF4 C1QA CXCL9 ASB2 IL21 CCDC88B LY86
MYL3 IGLL5 AQP3 DOCK10 KLF7P1 PLTP CDH11 RAC1P4 DENND2C P2RY13 ARMCX1 HMSD CHRDL1 FBLN2 LY6G6C IGLV7-46 FABP5P12 SAMD9 PRF1 RSPO3 FLI1 OMD N4BP1 E2F3P1 RORA
PTK2B MTND4P20 SPARCL1 IFNGR2 GJA5 LYPD3 BIN2P1 CNN2P4 KLF4 PTK6 RGS5 IL19 TMEM176B G0S2 CLDN7 PTN ARPC2 NIPAL4 NTS BMP2 PDPN GUCY1B1 FPR1 SLCO2B1 KCND2
IL36G TPM4 C1orf116 TRBV9 ABCC5 NT5C3AP1 NIPAL2 HTRA1 CD2 PCDHGB7 MAST4 MMP13 GJA4 C2CD4B SDCBP2 VWFP1 EHD3 TIGIT TNC CFH ITGA8 ADAM23 ADAM8 COX6A2 SLC49A3
AHNAK2 MMP7 TNPO1P3 JSRP1 MUC7 IGLV3-1 DSG1 WFDC12 RASD1 GBP3 B3GNT5 MMP11 FCER1G GLIPR1 RIN2 B3GALT4 CD48 EPHX3 PTGDR FABP4 ALOX5AP B3GNT8 MUC21 BHLHE41 FAT2
IL1R1 ADAMTS2 HCST FAM3D CD5 SNCAIP COL11A1 CALHM2 GIMAP2 CA12 PARP10 TFAP2C BOC LTA SYT8 CGAS TSPYL5 S1PR5 SNRPGP2 HSPA7 RPL12P38 CALCRL PYHIN1 JAK3 HOXD9
CRYBG2 BCL11B CRCT1 C1QC IGSF21 KLHL40 OSCAR CD164L2 FMO3 DOK5 MYBPC2 KCTD1 ITGAX PIK3R6 LAIR2 ITIH5 AKR1B10 DEFB103A IGHA1 PI16 NAGK CD79A DKK3 COL17A1 CAPN14
RHOV SOD2 CDX1 SERTAD2 RASL12 BGN MYH1 MTCO2P22 KLF5 MS4A4E NTM NECTIN1 GRIA3 IGHG3 SEMA4A PLEKHO2 RUFY4 FAS IGHV3-73 CCL24 CASQ2 CEBPD DAPP1 CDH13 VDR
CIMAP1C TDRD10 OTOP3 IVL SASH3 BTF3P7 RPS17P5 GPR150 FCMR SFRP1 CXCL17 RNF144B COL1A2 ITPKB CIMAP1B ADGRL4 SHISA6 SLC31A2 FAM110C GSAP SELENOP PRKG1 MYOZ2 TRPC4 IRAG2
KCNJ18 JAML PI15 KLK11 HGF FAP RNASE6 IGKV1-33 PCDH18 KLRB1 KRT9 PTGER4 ITPKC ARHGEF37 GPR25 PF4V1 UBA7 KRT36 CYB5R2 POSTN VSIG4 COL6A3 MYOZ1 LRRC4 SERPINB5
LGALS9 SIGLEC1 SAMD9L LILRB3 MATN2 SH3PXD2B MEOX2 ARID5A SAT1 IGLV5-37 IL36A TNFAIP3 GLRXP3 HLA-B WNT2 PLD2 SLFN13 ITGB8 SERPING1 CALB2 DTX3L P2RY14 CXCR6 CDH1 IL1A
KRT17P6 SPRR1A POU3F1 SCPEP1 RAET1L RTP4 TTC39B SLC6A7 NBL1 IGHV3-38 PRRX2 ZNF300P1 TRAV19 SEMA3F MBD2 MSGN1 ST6GALNAC2 ITGB2 TGFB3 CTXN3 CCL7 ITGB4 SIRPA MEI1 IL7
ZNF736P9Y MR1 FGF1 CD44 LILRB2 HBB TLR7 IL2RG DENND2B ACAP1 FOXN1 SERPINB7 C1QTNF1 IL4I1 PDGFRA MROH7-TTC4 TLR8 CXCL1 KIAA1217 CLEC4G FAM25A IGHV3-42 HECA SWAP70 SERPINB3
COL7A1 IGKC S100A4 ATG9B BNC1 GATM MEOX1 NLRP1 OLFM4 TPT1P9 SLC15A3 SOX30 NOD2 COX4I2 MX1 KRT5 ICOS LOXHD1 LRRC25 ANOS2P PLA2G2F S100A16 PTPRCAP GRP GSN
CCDC3 SLFN11 TGFBI PCDHGA12 TRANK1 COL12A1 SELE KLK9 SPON2 SULF2 FOXE1 RAB44 TMEM204 SERPINB12 ABCG1 ABCA13 IL24 IGHM APOL3 LAMA4 TSHZ2 PLAC9 SLC10A6 IL10RA ADAM33
GPR68 SOWAHB LIPM CCL4L2 PIK3IP1 SPRR2F CD1C ARHGAP9 P2RY10 KIF26B FST IL2RA MYH2 ESRP1 TRAV13-2 PDCD1 PPP1R16B GGT5 PLSCR4 HTRA3 IRF6 ALPL CD40LG ABCD2 ISLR
ARMC10P1 TSHZ3 APBB1IP KRT4 KCNA3 TLR10 TMIGD3 DERL3 C3AR1 SRGN MVP BTN3A1 FOLR3 ADGRL2 RAB7B RAB38 SIRPG CMTM2 PODN ANXA2P1 ADGRE4P CCR1 IL36R TRGC2 ACKR3
LAMP3 CSTA STK24P1 EVPLL BMAL2 TMSB4Y GPR153 IGHV3-15 ENG MDFIC ADM SFN KRT72 SGK1 MRC2 CXCL3 SLC25A5P1 IGLV1-51 BMP7 MRGPRF IGHV1-46 METRNL KRT17P3 FGL2 CD1D
HLA-DPA1 PARM1 HOXD10 OTUD1 CMKLR1 THEM5 NUAK2 MSR1 SIGLEC9 ADAMTS10 IRX6 SOX21 CDSN DUOXA2 CAVIN3 RHOD ADAMTS7P1 WIPF1 BCL2A1 ACKR4 PSME2P2 HLA-K CRISPLD2 SH2D3C TCP11
MRC1 MDGA1 TNIP3 SERPINB13 HSF5 SFTPD IDO1 CHRNA6 TNFSF12-TNFSF13 TCIRG1 DSC1 CCN2 S100A2 RHBDL2 HOXD4 LCE1F RAET1G ARHGEF35 SPRR2A NTN1 APLNR CASP12 IFITM1 DRC11 ERMN
TRAV8-6 CASP1 MYZAP SOST TREM1 TAGLN CTSS HLA-A ACKR1 PADI3 ITIH4 DOK2 ARRDC5 OAS1 MMP19 IFNGR1 LAMP5 AMDHD1 CLEC3B TMEM132C OR1H1P USP17L1 GM2A NKAPL TAGAP
S100A7A ASCL2 GJB4 RNF225 KIR2DL3 GZMK CELF6 ABI3BP TREM2 SIRPB2 IFIT2 CYP24A1 DOC2B RSAD2 HLA-DQB2 TMEM171 GPX3 RHOXF1 CD248 IFI44 TSC22D3 LCE1B CIMAP2 C1QTNF5 PTGES3P1
STK25P1 ITM2B PNOC CXCR2P1 HLA-DRB5 XDH BANK1 HLA-DQA2 TRBV12-3 SYTL3 PLXNA2 FCGBP IGHV1-24 RGS1 ELK3 CLDN1 FETUB AIM2 ABCA12 FRMD4B IL26 HLA-DQA1 CD300A C4B PSTPIP1
PTAFR ASPG THEMIS2 LCE1C FCRLA PTPRO EIF4A2P3 CD82 HLA-DRB8 CYP27A1 GPR78 KIAA1755 C1QTNF7 CD6 SMPDL3A ANO1 CCR2 HMOX1 CTSG FGFBP1 NLRP3P1 MFAP5 ACTG1P22 EPHB3 JUN
EGFL6 RTP5 ZBP1 ADGRA2 CELF2 MAFB ARHGAP31 SOD3 GRAP ENDOU KRT23 P2RY12 MMP2 IL38 OAS2 LY75-CD302 ADORA3 SOX2 WNT4 LCE5A ZNF185 MYBPC1 EPN3 SYT14P1 KRT16
IGKV3OR2-268 CTSD NLRP7 RTP3 FCGR2C CD300LB HOXB1 TRAV39 ARSI CHODL MARCO MMP25 IGHV3-47 C2CD4D JAM2 DEFB1 DUOX2 SCNN1G AIF1 PLEK HES2 CXCL5 LGI2 CORO1A PDLIM4
RASAL3 ANGPT2 ITPRIP LGALS7B SACK1E ZNF750 CDKN2B DSC2 DDX60L TMPRSS11B HLA-G FCGR2B IL32 FHL5 ARHGDIB ARHGAP20 TRAF3IP3 RPS6KA2 LGALS3 DKK2 HMGN2P23 COL22A1 S100A11 SIT1 IFI27L2
TMC8 KIAA0930 TNFSF18 DDX50P2 SERPINF1 TMPRSS4 S100A3 KLF8 BCL11A ITGAL LYVE1 THSD1 GAS6 TNFRSF1B CYP4X1 RAD1P2 SLC47A2 VANGL2 PRSS22 CD79B CD52 PLA2G7 THEMIS ZFP36 MUC1
ADAMDEC1 MXRA5 LTB4R MMP10 SPI1 HERC6 TP53AIP1 PLXDC1 CSF1R TRBV7-2 GJA1 HAS3 CEACAM5 OR1Q1 LAIR1 FBN1 PRB3 SCML4 BCAP31P2 RNF175 ZFAND5 FAM43A OR2A20P MGP STK17B
EIF4A2P1 NNMT PLA2G4F IL22RA2 IBSP TPSB2 IL1B ACTA2 CYSRT1 KRT2 ZNF385A RUNX2 ARHGAP30 PRRG4 NMRK1 GZMA TNFRSF14 IGSF9 ZNF532 PRSS27 CNTN4 ATP8B4 STX11 SLC8A1 MYL2
PCOLCE ZNF469 CXCL14 ATP13A5 TOMM20P2 BHLHE22 SCEL TMPRSS11GP ADRB2 EDNRA CD74 APOBEC3A TNFAIP6 RIN3 ANKRD29 FOSL2 OGFRL1 BTG2 HNRNPA1P33 ITGAM LILRB4 FBXL7 CXCL2 IRF1 ALS2CL
MARK1 CCDC80 ADH1B TNFRSF4 SPAG17 SAMSN1 GSDMD PTPRC C7orf57 KCTD12 LDHAP7 MICOS10P3 TLR4 PLD4 OLFML3 SDR9C7 FGD2 SCNN1B CYBB HLA-DRB6 IGHV3-35 COL5A3 FLG COL1A1 ANKRD35
SH3BGRL3 XKRX TMEM176A CHIT1 TFEC VSNL1 OPN4 IL36B GTSF1L LORICRIN RIMBP2 IFITM3 LIMS2 ESM1 MTRF1LP2 GPR137B GSDMC ATP2B4 IGHV3-53 PDZRN3 TMEM71 CCL13 IFI6 OR7E108P IRAG1
ACVRL1 KIR3DL1 MX2 ICAM1 UPK3BP1 HSPD1P3 MC4R LILRA1 CLDN10 MYH7 CARD16 CYP2C18 SOWAHC RASGRP2 TRBV12-5 CCN4 OXGR1 FUT3 SIGLEC5 SLFN5 GOLGA7B CD300C SNX31 CAPN3 UPK3BL1
LCP2 LY6D RDH12 DLX3 S100A9 FBLN5 HCG22 KLRF1 VSIR XCL2 SLC2A9 LRRK2 SPRR4 CCL2 IDS EPYC PAPLN TNFRSF17 TICAM2 KLF2 B2M NEU2 HLA-DOA ADGRG5 COL21A1
TIFAB ALOX12B CYP4Z1 GPR132 PPARD CRTAM ATP12A RGCC AKNA NR4A1 ZFP3 WNT3A CXCR4 TTC22 SLC44A2 EFEMP2 FGF10 LGALS9B OASL NFAM1 SELL PYCARD DIO2 CWH43 MCL1
FRMD8 GSTM5 TPPP3 GREM1 HK3 MEIKIN KDM5D TCF4 KRT17 MMRN2 IL20 CAPG LILRB1 SRP72P1 HEPHL1 LAG3 SDR16C5 C1S JAG1 PENK CALML5 EPS8L1 TRPC6 GZMH GLIS1
LGALS2 SLAMF7 PPP1R14BP3 CLIC6 TRAV1-2 IGHV3-13 CYP26B1 IFIT1 CTSO CX3CL1 EGR1 CALML3 CEACAM21 GABRE PSORS1C2 APCDD1 IGLC2 GPR4 CCL18 S100A10 CLIC3 COL6A2 GNG2 FOXP3 TDRD6
CDC50B REC8 HOPX NRAP NRG1 SPRR2E HCAR2 LPAR5 LPXN KLF7 MYCT1 HEPH TRBV27 MEGF6 KRT16P5 OVOL1 CBLC RAPGEF3 SPRR2D ADAD2 VEGFC IGHGP CRNN CD84 TNFRSF6B
CHI3L1 NTF3 MS4A6E KRT19P1 MUC4 MASP1 CPA6 VPS4B CXCL8 SH3PXD2A TNFRSF11B FCGR3B YWHAZP6 PLAT HLA-DRB1 SLCO3A1 SEMA5B TBC1D10C CLIP4 TRIM29 APOBR MAP1LC3A SOCS1 ADGRF5 SPSB1
LPAR6 IGHG4 COL4A1 HERPUD1 AMPD3 TNFSF10 TBC1D10A SELPLG TP63 PTGFR THY1 SACK1F MFSD1 LILRB5 AEBP1 IL4R KLK7 CCR7 SIRPAP1 KRT16P2 LGMNP1 EFNB1 KLK5 IL1R2 NCOA7
TEK TPT1P5 UNC5B SORCS2 NCK1 APOBEC3H C2 PTGDS KRT16P3 ABI3 GIMAP8 EPHB6 GOLGA8S SERPINB2 KRT76 FCN3 RPL3P4 DYNLT5 TENM4 LY6H SKAP1 NAP1L4P2 GJB5 ZNF354C GNGT2
PGLYRP3 LRRC15 CCL5 KCNK10 CD86 CADM3 FCGR1BP CTSK FCGR3A CTSW DMKN CD207 FATE1 CEMIP CCKAR GPR171 SRPX2 RRAGC NFKBIZ CD1B DNAJA4 CNTN1 CXCL13 MALL CEACAM4
HLA-C CD72 CLEC5A NFE2L2 OSM TLR3 ZNF683 SNAI2 RPL7AP64 SYNPO WFDC5 VNN2 FABP5P10 NME8 TRAC TGM3 CD40 LIPK RARRES1 MXRA8 IGHV4-59 CCN3 ARHGEF5 KRT33A DACT2
IFIT3 EHBP1L1 CCDC146 IGLV4-60 LRRC32 DTX2 CD209 C1R PSPC1P1 KRT16P1 CYYR1 ALOX5 PHETA2 TPRG1 CASP1P2 CD177P1 COL6A1 GAL3ST4 NLRC5 SEC16B GIMAP4 STAT3 PDE4B TRBV7-3 IGHV3-19
UGT2A2 RPS4Y2 HDC TG SLC1A3 JCHAIN CD7 ACE TIE1 CIITA CCL3L3 GJB2 CLEC1A TGM1 RARG LY75 NID2 TPSAB1 LCK TNFSF12 TMEM244 TNFRSF25 RAB25 LILRA4 A2ML1
GIMAP7 SST HACD4 RCBTB2 SFRP2 BPIFA1 MAP3K6 FAM180A ECM2 GJB6 DEFB124 AQP7 COL5A1 FBXW10B IGHA2 LYNX1 KRT8P26 ITGA7 SOCS3 RSPO1 ATP10D SOX15 GRN CMAHP PAMR1
EBF1 IL22 BCL2L10 KRT80 BIN2 RGL1 NGFR BTG1 FER1L6 PLXDC2 DHX58 IL33 CLEC4A IFFO2 BBOX1 NEURL1B ZNF541 CH25H NGF RNASE7 LPAR1 RARRES2 TRAF1 SEZ6L GZMB
EDAR DNAJC19P9 IGKV1OR10-1 ARHGAP25 PDGFRB TRAT1 NYNRIN SMIM43 CBR3 CD177 FPR3 TEF FGR MEGF10 RASSF2 NCF4 CPXM1 ARHGAP1 CHST2 FASLG CAPN6 PARD6G CXCL6 TMPRSS11D TREML1
DCHS1 SH2D1A KLK10 NOTCH3 DUSP1 IFI27 ZFP36L2 INPP1 NID1 SFRP4 PHF11 ELN GUCY1A1 CAPN1 KCNK6 CRACDL PPFIBP2 SLIT3 S100A6 S100A7 GBP1 SLC46A2 LYPD5 ITGA9 SVEP1
FGFR2 STAT1 COL10A1 HLA-DRA FAM25BP CD8B ETS2 IRF8 TRBV5-8 SERPINB8 TRAV41 DAPL1 RAC2 CXCL11 LCE3D IGFBP3 OR2I1 ADAMTSL2 ECSCR PPL ANKRD65 ANGPTL2 LHFPL6 HNRNPA1P21 PYY2
NR4A3 CHL1 SACK1B MUC22 TENT5C INKA1 SPNS2 CYTH4 IL16 KRT73 SPARC DGKA CD3D PTHLH OR1J2 TMCC3 SGCA CYP7B1 DNASE1L3 MTSS1 NCF1B BCL3 GRHL2 IPCEF1 ADCYAP1
TSPAN18 SQOR FLT3 TNFSF11 NCF1 NDRG1 COL27A1 SPON1 RPL29P19 HPGDS OR7E62P LHX8 CLEC7A XG CYP4F22 SLC6A1 SPPL3 FOLR2 HES5 CST7 GGT6 TRIM69 PLAAT4 FSTL1 FMOD
LAMC2 ZMAT1 RND3 PLA2G4B KRT79 TBX21 ARHGEF15 PLAU VWF SLC24A3 RNASEH2CP1 IL6 IL13RA2 OPCML ARHGEF4 SPRR3 CPZ FGD3 POMC MYOC CPNE5 AVPR1A KIT LAMA2 IKZF2
FMO2 KRT16P6 DSE EVC2 SLA TYMP NAPSB CSF2 MPEG1 KRT17P2 KCNS3 SULT2B1 HSPE1P3 CLEC10A DUSP5 GDF10 PALLD MGLL NELL2 SLC40A1 PLA2G2D MMRN1 PLA2G4E ADRA2A LY6K
COL8A2 IGHE CTSB COL23A1 PDGFD WNT5A PLXNC1 NHLRC1 KRT14 IRX2 TMEM154 FFAR3 PNLIPRP3 BNIPL IGLV1-41 CLDN5 EPHA1 KCNJ15 COL5A2 CD109 UPK1B ZC3H12A OLFM1 ZBTB7C CD38
STOM LDB2 CD34 SDR42E1 GLTP ALDH3B2 IRX4 FPR2 HSPB1 CD68 PCP4L1 GPR87 IGLV1-50 LYZ KRT75 CD93 HSPB8 CCN1 HCG4P7 TMPRSS11BNL ADH1C BIRC3 MNDA LAMB3 LOX
GBP5 FDCSP EEF1A1P1 LAX1 SERPINB1 AMTN TIPE2 MUC20 RPS4Y1 CLIC5 CYLD CEACAM3 LCN6 TENM2 ETV6 SP140 TYROBP KLHL6 SOX17 CLIP1 TWIST2 KRT10 ZAP70 PDZRN4 IGHV4-55
MAPKBP1 NPFF PARVG CASP4 LMOD1 BICDL2 IGHD PLEKHG5 CTHRC1 XCR1 CEBPB STMN2 RFTN1 MZB1 HSPB7 TAX1BP3 SLAMF1 ADAMTS12 CSF3 SP110 CTLA4 VMO1 IGFBP2 MMP28 GLT8D2
CD3E FGD5 CCL21 TGM6 HAS2 SOX7 FLT1 MFAP2 CLEC12A NFATC4 SEMA4B HBEGF REM1 ABCA1 SNX19P2 HCLS1 MYOF ANKRD22 CKM PRKCH CD27 ARHGEF3 CSF2RB TXLNB GPR183
XAF1 ACP5 PLCH2 FABP5 TMPRSS11F TMBIM1 IGHV1-45 IGFBP6 RASSF5 CHI3L2 IGKV1D-17 LGALS9C CYRIA KCND3 TPMTP1 KRT6B COXFA4L2 SSH3 ARMCX2 EGR3 CCR6 CYTIP CNFN NPBWR1 RAB27B
LAPTM5 SMCO2 SIGLEC17P MMP12 C5AR1 IL20RB DLX5 GPR17 TAGLN2P1 SIGLEC14 TRBV28 KRT77 HLA-DMA RAPGEFL1 TRIL FABP12 HLA-E VIT MTND4P19 HSP90AA6P RHOJ TRBV5-4 CNN2P1 BCL6 CARD17P
PLB1 TBPL2 LYPD2 HAS1 FAM167B SPINK5 PLSCR1 ADAMTS1 LSAMP EHF RPL32P1 AHR KLHDC7B GPNMB BRINP1 CXCL12 WDR49 SLAMF8 ANKRD20A10P HAVCR2 KLK6 PRIMA1 EMILIN1 UGT1A6 PLEK2
FMO1 ETS1 N4BP2L1 LTF KRT16P4 MMP14 PPP4R1 PID1 MSMB IL18RAP CDH5 COMP CD69 UBE2L6 TRGV10 RGS4 TAPBPL MAB21L4 BARX2 SPINK7 GCSAM LTB FBXO32 SGIP1 MFAP4
CES4A GBP4 TRIB2 CLC ENPEP RAB33A HR EVI2A SAMHD1 PERP SNRPFP1 RAB7A CARD6 TRPV3 ADAM12 ALDH3A1 OR7E154P HGSNAT S1PR4 CTAGE4 IKZF1 CCL11 SYNDIG1 GEM EMP1
HLA-DRB3 SSPN PHF24 RGS18 IL10RB F2RL2 WNT10A JUNB MMP8 TLR2 ADH7 HLA-DQB1 NLRC3 TIAM1 KLK12 FBXO39 KRT3 PCDHGC5 GABRR1 SAA1 PDZK1IP1 OLFML2B FMO4 IGFBP4 FXYD3
GSDMA TUSC1 BTF3P9 GAPT VSIG8 UPP1 CCL4 IL34 IFI44L FOXS1 LIMA1 SLC7A4 COL3A1 PARP14 RRAD SUSD6 CSN1S1 CTSZ CRABP2 THBS2 AADACL2 SLAMF9 SH3RF2 KIR3DL2 CCR5
NCF2 VAMP5 TGM5 SELP IGHV3-33 SBNO2 ADAMTS5 UBASH3A ADIRF HSPA2 PABPC5 PLCB2 ITGA4 THBS4 MXRA5Y CLCA3P HMGB1P10 APOL1 PI3 CD180 MAP4K1 BTLA SEMA5A DUOX1 CD200R1
ANXA1 HFE CLEC2A FNDC1 IGHV3-41 CEACAM6 SLAMF6 KLK13 ADHFE1 LTBP2 TRAV8-2 CCL19 SLURP1 MAF NKG7 CBLN3 MBP NGB IRF4 HLA-DRB4 TPSD1 EDN2 PPIAP9 TBX15 HSPA6
DSG3 GIMAP5 ACVR1C TRBV7-9 IGLV6-57 HCAR3 SLCO2A1 RAMP2 PLVAP UGCG IL7R CYP2S1 SEPTIN1 GBP7 CPA3 RIGI F13A1 IGLV1-36 CLK1 IGHG1 GAS1 CD244 MUC20P1 CD59 PROM2
OR51E1 SERPINB4 CYBRD1 RAMP3 TNNT3 CLEC6A TMPRSS11A ITGBL1 FCGR1CP KRT71 TNPO1P2 TMEM40 CSPG4 DUSP7 IGFBP7 CDHR1 KRT27 DNAJB1 YPEL5 OR7E22P GVINP1 PRR9 CASP5 LIPN FAM20A
AJAP1 TOM1L2 MROH3P ZFP36L1 A2M AMPD1 TRBV12-4 S100A8 TNS1 TBC1D3K TRAV36DV7 HS3ST4 CDC42SE1 CBY2 FGF3 SERPINE2 MXD1 SLN TNFRSF18 TPBG CAST PRDM1 GPR84 EYA2 CD200
PPP1R13L ANXA8 RNASE2 CD9 KRT24 DPYSL3 OLFM2 TAP1 CMKLR2 MS4A7 ZP4 GPX7 PRNP LCNL1 LILRP2 LCE2A GASK1B RASSF9 NPNT PIK3R5 KIR2DL4 RIPK4 ZNF831 KLF6 IGHV3-74
SLPI GLT1D1 GBP2 GPR65 PCDHGC3 RPL24P7 MYL1 FOS CST1 PAX1 POF1B NPL SBSN TRBV29-1 TIMP3 KCNMA1 FMO6P CLECL1 GNLY IL36RN FILIP1L FIBIN ENTPD3 LBH DENND2D
CEACAM7 NTRK2 DSP FZD10 KLK14 RGS2 SPACA4 KLRF2 SMOC2 TMPRSS13 ZNF366 MDFI KLK8 GLI3 SCGB3A1 MMP27 TSPOAP1 CRIP1 GAS7 ADH1A TNN FOXQ1 GRHL3 SLC9A9 KCNS1
HCG4P8 S100A12 STAT4 PRELID1P1 IRAK3 RAB31 BLNK STAP1 IFIH1 LSP1 TNFSF8 FRZB CCL17 SPTBN5 ADAMTS7 ADGRE3 PGLYRP4 BDKRB1 IGHV3-66 CARD18 LDAF1 SATB1 FAM30C PARP9 CNTN3
CCR8 PSMB8 APOBEC3G ROBO4 GPIHBP1 UCN2 GNA14 CD53 SOX14 KL PROK2 PSMB9 LRP10 KERA EPSTI1 ADCY7 IFI16 KRT34 GALNT3 CMPK2 BLK PECAM1 CD300E GRHL1 ERG
PLBD1 GPR15 FABP5P1 DPT IL1RAP CD14 INHBA FCRL4 KCNJ8 SNX20 DAAM2 CYTL1 ISG20 PPP1R15A APOD WNT7A LACC1 EGFR SLC7A8 SLC7A7
